# phosphatidylglycerol binding

Organism: Canis lupus familiaris
Source: Gene Ontology annotations
Aspect: molecular function
Evidence codes: IEA electronic annotation

Binding to phosphatidylglycerol.

Genes annotated directly (1):
- PITPNC1 (phosphatidylinositol transfer protein cytoplasmic 1): enables, IEA

Further genes annotated to more specific terms (9):
GSDME, GSDMD, UCP1, STOML2, PLEKHN1, SPATA18, ATP8B1, RPE65, UQCC3

Identifier: GO:1901611
Parent terms: is a phospholipid binding; is a anion binding
Child terms with annotated genes: cardiolipin binding (9)
